GO term: negative regulation of striated muscle tissue development
Species: Homo sapiens
Database: Gene Ontology annotations
Description: Any process that stops, prevents, or reduces the frequency, rate or extent of striated muscle development.
Identifier: GO:0045843
Synonyms: down regulation of striated muscle development; down-regulation of striated muscle development; downregulation of striated muscle development
Parent terms: is a regulation of striated muscle tissue development; is a negative regulation of muscle organ development; is a negative regulation of muscle tissue development
Regulates: negatively regulates striated muscle tissue development
Child terms with annotated genes: negative regulation of skeletal muscle tissue development (2); negative regulation of cardiac muscle tissue development (2)
Aspect: biological process
Evidence codes: IDA direct assay; IEA electronic annotation; ISS sequence or structural similarity

Genes annotated directly (4):
- BMP4 (bone morphogenetic protein 4): acts upstream of or within, IDA PMID:14749725
- SIRT2 (sirtuin 2): involved in, IDA PMID:12887892
- SOX15 (SRY-box transcription factor 15): involved in, ISS PMID:10821863
- TWIST1 (twist family bHLH transcription factor 1): involved in, IEA

Further genes annotated to more specific terms (4):
FGF3 FGF8 TGFB1 USP19
